Organism: Homo sapiens
Source: ChEA3, ARCHS4 co-expression library
Content: the 300 genes whose expression follows the factor's most closely across public RNA-seq samples

Co-expressed genes (300):
ZBTB8B, CA5A, FAM221A, ZNF713, ZNF556, ZNF793, TSLIG3C, TCF23, NPFFR1, TLCD2, AP4S1, KIR3DX1, HCAR1, ZBTB8A, TRIM73, PKD1L2, ZNF554, SLC35E3, CCDC122, MORN3, GTF2IRD2, LRRC57, C5AR2, PCDHA4, MPV17L,
TMEM266, ZNF774, BCAS4, GEMIN6, MCF2L2, SPIRE2, ZNF506, OR7D2, RPS6KA5, ZNF891, OLA1P3, IZUMO2, NMNAT1, HERC2P8, ACBD7, KIF6, MRPS17P1, HERC2P5, ZNF716, PCDHB1, ZNF70, ZNF674, CATSPERG, PDE4C, MOGAT3,
ATP1A4, WTIP, CNR2, SLC9A4, PRR19, RILPL1, TRIM72, TMEM105, PGBD4, SLC25A16, TCEANC2, ZNF8, ZNF382, ZNF320, METTL21A, ZNF850, P2RX5-TAX1BP3, TMEM212, RPS6P20, PCDHGA6, RBM22P2, NUGGC, PSPN, PPP5D1P, ADGRD2,
SH2D3A, ZNF785, ZNF26, ZNF383, CNKSR3, SLC36A2, RHBG, ZNF431, MGAT4C, OPA3, TMEM192, FAM227A, ZBTB25, ZNF829, SLC25A45, DAPK2, CLN3, GABPB2, U2AF2, ZNF843, DAND5, PDZD7, PDCD6IPP2, XPNPEP3, USHBP1,
ATXN7L3, CYSLTR1, IHO1, IDO2, NMTRS-TGA3-1, IGHD1-1, IGHD1-14, IGHD1-20, IGHD1-26, IGHD1-7, IGHD1OR15-1A, IGHD1OR15-1B, IGHD2-21, IGHD4-11, IGHD4-17, IGHD4-23, IGHD4-4, IGHD4OR15-4A, IGHD4OR15-4B, IGHD5-12, IGHD5-18, IGHD5-24, IGHD5-5, IGHD5OR15-5A, IGHD5OR15-5B,
IGHD6-13, IGHD6-19, IGHD6-25, IGHD6-6, IGHD7-27, IGHVIII-22-2, TRBD1, TRDD1, TRDD2, TRDD3, TRIM60P10Y, ELOCP4, F2RL3, TMEM213, IGHD3OR15-3A, IGHD3OR15-3B, ASPA, TSPY21P, RASGRP3, ELOCP13, KRTAP5-14P, KCTD19, SLC52A1, PXMP4, MTND3P3,
YWHAEP2, MTFMT, TSPAN10, SLC26A8, TSPY16P, TOGARAM2, PLA2G4C, CYP27C1, HINFP, ZNF726, GTF2IP7, ZBTB3, ZDHHC24, XKR9, IGHD2OR15-2A, IGHD2OR15-2B, CEACAM22P, TERB1, FAM228B, OLA1P2, RPL35AP12, CFAP92, GANAB, CCNB3P1, ELOCP9,
HNRNPA1P54, OPRD1, SPATA6L, STPG1, AFMID, LRRD1, WDPCP, ACOT11, BNIP3P28, CDY8P, HTN1, SLC27A5, MTO1, CA5B, GALR1, HYKK, TAF8, ZNF445, OPHN1, ZNF396, ZNF99, RNFT2, ZKSCAN3, ZNF490, CABP4,
PTGES3L, MTND4P30, FBXO48, LRRC36, PCDHA9, COX18, APH1A, SCLY, CFAP69, KCNG4, ADAMTS4, UBXN2A, ISY1-RAB43, LINC02210, ZNF969P, PDE11A, MTND3P20, ADAMTSL3, SZRD1, DMAC2L, HELB, RDH13, AP1S3, NOS1, NSRP1,
ELOCP33, CYCSP40, CFAP74, TMEM68, FOXL2NB, TFAP4, SHISA9, BLTP2, AMD1P4, NOP9, POLN, ORC4, UPF1, PLEKHD1, ZNF557, LRRC74B, SLC14A2, SPRYD4, EFCAB12, TAS2R14, NFE2L1, ZNF568, SPACA6, HDGF, LHFPL5,
SPC25, MPLKIP, SHOX, CATIP, PRPF19, BNIP3P37, MOGS, ACOXL, MANSC1, METTL2B, PAAF1, MARVELD3, IGKV2D-36, ASB3, STMND1, CYP3A43, UQCRHL, INO80C, ASB18, TRAPPC2, ABHD1, RAB35, LRRC59, FUT2, WFDC1,
AAMDC, BCL2L15, LRTOMT, EIF4G1, ELOCP10, ELOCP34, SCAND2P, BCL2L14, CYB5R5, MAS1, GYG2P1, ZNF321P, RAD23B, CCDC30, OR7E94P, NCMAP, ZNF527, NACC1, FAAP24, ZNF844, USP5, DISP2, RAD51D, AGO3, ACTG1P9

Transcription factor: ZNF665 (zinc finger protein 665)
